ubiquitin conjugating enzyme binding
Caenorhabditis elegans, Gene Ontology annotations

Binding to a ubiquitin conjugating enzyme, any of the E2 proteins.

Identifier: GO:0031624
Parent terms: is a ubiquitin-like protein conjugating enzyme binding
Aspect: molecular function
Evidence codes: IBA biological aspect of ancestor; IPI physical interaction

Genes annotated directly (6):
- ufc-1 (Ubiquitin-fold modifier-conjugating enzyme 1): enables, IPI with uba-5 PMID:23449979
- rfp-1 (E3 ubiquitin-protein ligase bre-1): enables, IPI with ubc-1 PMID:14732404
- uba-5 (Ubiquitin-like modifier-activating enzyme 5): enables, IPI with ufc-1 PMID:23449979
- uev-1 (Ubiquitin-conjugating enzyme E2 ): enables, IPI with ubc-13 PMID:21179194
- ubr-1 (E3 ubiquitin-protein ligase ubr-1): enables, IPI with ubc-1 PMID:14732404
- pdr-1 (E3 ubiquitin-protein ligase parkin;RBR-type E3 ubiquitin transferase;Ubiquitin-like domain-containing protein): enables, IPI with let-70, ubc-15, ubc-18 PMID:16204351; IBA

Genes annotated directly: enables, IBA (13):
- ari-1.1 (E3 ubiquitin-protein ligase ari-1.1)
- ari-1.2 (RBR-type E3 ubiquitin transferase)
- ari-1.3 (RBR-type E3 ubiquitin transferase)
- ari-1.4 (Ariadne domain-containing protein;RBR-type E3 ubiquitin transferase)
- ari-2 (putative E3 ubiquitin-protein ligase ariadne-2)
- C17H11.6 (RBR-type E3 ubiquitin transferase)
- F56D2.2 (RBR-type E3 ubiquitin transferase)
- F56D2.5 (RBR-type E3 ubiquitin transferase)
- siah-1 (E3 ubiquitin-protein ligase siah-1)
- tag-314 (RING-type domain-containing protein)
- tli-1 (CUE domain-containing protein)
- Y49F6B.9 (RBR-type E3 ubiquitin transferase)
- Y71H2AM.3 (E3 ubiquitin-protein ligase E3D)
